Organism: Homo sapiens
Source: Harmonizome dataset DrugBank Drug Targets
Set type: drug
Association: protein-drug associations by manual literature curation
Measurement: association by literature curation

Genes (13):
- HRH1 (histamine receptor H1)
- CYP2C19 (cytochrome P450 family 2 subfamily C member 19)
- SLC6A2 (solute carrier family 6 member 2)
- CYP2B6 (cytochrome P450 family 2 subfamily B member 6)
- SLC6A3 (solute carrier family 6 member 3)
- CYP2D6 (cytochrome P450 family 2 subfamily D member 6 (gene/pseudogene))
- CHRM1 (cholinergic receptor muscarinic 1)
- CYP2E1 (cytochrome P450 family 2 subfamily E member 1)
- CYP1A2 (cytochrome P450 family 1 subfamily A member 2)
- ADRA1A (adrenoceptor alpha 1A)
- CYP3A4 (cytochrome P450 family 3 subfamily A member 4)
- ABCB1 (ATP binding cassette subfamily B member 1)
- SLC6A4 (solute carrier family 6 member 4)

Gene list: Citalopram
A racemate comprising equimolar amounts of (R)-citalopram and its enantiomer, escitalopram. It is used as an antidepressant, although only escitalopram is active. (Chemical Entities of Biological Interest Ontology, CHEBI_3723)
Link: http://www.drugbank.ca/drugs/DB00215
